ALKBH3
Homo sapiens, miEAA, miRTarBase mature

microRNAs (7):
hsa-miR-127-5p, hsa-miR-3928-5p, hsa-miR-4768-5p, hsa-miR-6806-3p, hsa-miR-6833-3p, hsa-miR-6873-3p, hsa-miR-942-5p
